Hoxc6 (homeobox C6)
Mus musculus, TFLink, small-scale evidence

Targets (1):
- Ncam1 (neural cell adhesion molecule 1): inferred by curator [TRED, TRRUST]; PMID 8393570, 17202159, 29087512
